Organism: Homo sapiens
Source: Harmonizome dataset TISSUES Text-mining Tissue Protein Expression Evidence Scores
Set type: tissue
Association: protein-tissue associations from automated text-mining of biomedical literature
Measurement: association by text-mining

Genes (115):
ADAM33, ARPC5L, KPNA4, SCN9A, STAT6, CLCN4, NOSIP, ARPC5, CCL11, IL13, ADCY6, KPNA3, ARPC2, KCNA5, TBXA2R, STIM1, C3AR1, HBE1, CXCL5, MYL9, CALR, KCNN4, CTF1, CKLF, ORAI1,
CLCN1, CLCN2, CLCN6, IL1B, PDGFRA, EIF2B5, EDN1, MYLK, TAGLN, RND3, TRPC1, EDNRA, EHF, ELF5, CCL26, ADORA2B, EIF4E, MYH11, PTGS1, NPSR1, GPR135, TGFB1, CLCN5, ILK, PTGS2,
CEBPE, KCNJ4, IL4, PI3, LAMB2, EDNRB, ADGRE5, EDN3, CCL24, JAK1, ADCY3, PDIA3, PDE4A, TNF, KNG1, SNRNP70, CYSLTR2, CLCN3, RFC2, KLF5, PDGFC, SUMF2, IL16, CCL5, CYP24A1,
RGS4, GAPDH, ADCY2, PPP1R14A, ANO1, MBTPS1, PDGFA, RACK1, CYP2J2, CCL13, TLR3, IL6, HMGCR, FGF2, NTF3, KCNJ2, FKBP1A, ZHX2, CCL7, CCL8, TP63, TBXAS1, SCN3A, NR3C1, CCN2,
MAP2K1, ITPR3, TPI1, TYK2, RTN4, C5AR1, FBL, CEBPD, CAV1, PTAFR, CXCL8, RIGI, ITPR1, TACR2, KAT5

Set: bronchial smooth muscle cell
